Bladder urothelial carcinoma
Mus musculus, miEAA, MNDR precursor

microRNAs (3):
mmu-mir-107, mmu-mir-18a, mmu-mir-19a
